Organism: Homo sapiens
Source: GTRD 20.06 (part 2 of 5)
Method: at least one ChIP-seq meta-cluster of the factor in the promoter, -1000 to +100 bp from the transcription start site

Bound genes, continued:
GIPC2, RPS8, LRIG3, TSLIG3B, WDR59, GABARAPL2, ASIC1, NPLOC4, COA8, CLN8, PTP4A1, TWSG1, CCDC80, ENSG00000226314, ADAMTS7P4, SNHG33, STAG2, SLC39A13-AS1, SAMD11, ERBB2, ENSG00000213904, MARVELD2, VTI1A, OPRL1, INSYN2B,
BIRC6, BORA, SNRPA1, NOTUM, UQCRQ, UBL4A, DENND2A, RN7SK, TBC1D8, NMRK2, LINC01800, EIF1, SSR1, AC079313.2, MYO15A, ENSG00000258465, TMEM79, AP001269.4, ZNF331, ANKMY2, DNASE1L1, RNU6-362P, EGLN3, CRELD2, ZNF8-DT,
AC104532.2, STK3, CYP51A1, CHMP3, TLCD3A, UGGT1, TMCO6, TIGD1, ENSG00000226954, PHF3, GNPNAT1, H4C16, ZNF764, SLC25A53, CLASP2, NDUFB7, UBE2F, PRR13, HES1, FER, PDLIM7, RPN2, PAQR3, RXRA, ABT1,
NUSAP1, AC006238.1, COX15, LOC101929609, ENSG00000234509, TRIM23, TKT, AC012501.2, MSRB2, FRG1CP, VMAC, CENPP, TJAP1, FLYWCH1, FAHD1, ENSG00000277427, TNFRSF1B, OXLD1, ATAD3A, HFM1, AC027801.3, IER5L, DHDDS, ITGA5, SEPTIN5,
OGDHL, AC013480.1, BYSL, GRIPAP1, CUTA, CATSPERG, ENSG00000262730, ZNF563, GAREM1, RAP1A, ENSG00000282988, C21orf91, ENSG00000260018, SLFN5, BLMH, RNF217-AS1, ABCG2, MAX, PPEF1, AC027088.1, AREL1, KREMEN2, NRG4, DDX18, MST1R,
VMP1, EHD3, ENSG00000235790, ENSG00000244301, BATF3, TTC1, AKAP1, ENSG00000178882, VPS41, MOB1B, FAM186A, WRN, AC128687.2, ATF5, ENSG00000231304, LMBRD2, FAM86FP, TCP11L2, R3HCC1L, IL4R, CDCA3, USP34, SNRPF-DT, ENSG00000276958, MIR4692,
PPP3CA, DLL1, ENSG00000267059, COQ10A, ROR1-AS1, ENSG00000203709, PTGIS, LMTK1, HACD2, NHLRC3, TMEM18, KLHL22, COMMD9, MAPK13, FAM131B-AS2, CPE, ATXN3, DPH6, VWA7, AC090587.2, ENSG00000186369, ABCD3, RNF186-AS1, DPH3, KCNK5,
C11orf86, TMEM72, ARL3, ZNF394, LURAP1L, UBE2Q1, LINC00933, COASY, ENSG00000260430, TM2D2, CEP290, Z99943.1, LINC02418, IGF2BP2-AS1, SEPSECS, ENSG00000279394, ENSG00000234784, PNRC1-DT, UVSSA, MIR1302-3, AC108142.1, ANKRD13C, PPP2CB, AP1M2, AASS,
HAS2-AS1, ACTA2, FGF9, ENSG00000266013, LIN7B, DOCK8, NDUFV1, SNRPB2, RAB38, STX18-AS1, TOB1, MESD, SUMF2, CHRM3, HSPA1B, MIR132, GPR176, DCHS1, KCNJ5-AS1, MTHFD2, DCTN6-DT, BTG2-DT, MAML3, ENSG00000257520, ENSG00000270299,
RAB3IL1, RUSF1, SMAD3-AS1, ENSG00000243531, BTBD17, TBC1D23, ZNF667, CCDC186, KBTBD3, RBKS, C10orf67, KIAA0513, GSK3A, DOLK, IL20, MSRB3, HSP90AA1, IL34, BACE1, CLSPN, C2orf15, GLS, MIRLET7IHG, ENSG00000250762, AC079385.2,
DDX39B-AS1, UBE2E1, TRAF5, GMFB, PRPF40B, MRPS2, DSCAML1, PPIL2, RABGGTA, ARHGEF12, ADAM9, SHOX2, STRIP1, CDS1, SDC1, CLEC16A, DOCK7, TRAPPC12, SCAMP2, EXOC4, ENSG00000224311, ENSG00000226819, SFT2D2, SPRED1, AC131235.3,
FAM193B, VPS29, FUT6, ENSG00000112541, ASB8, DUSP14, CHAMP1, CEP104, ENSG00000283411, LIF-AS2, SNORA70G, AIRIM, SLC25A3, WASHC2A, NONO, UBAP1L, CHRNA3, TPI1, C1orf220, PRKCSH, CHTOP, RABL6, TZMP1, PRR7, SYNPO,
NFU1, GAD1, AC104506.1, ZNF417, AC139493.2, SAXO6, CDK5RAP2, TRGV7, SLC39A1, ENSG00000273137, LINC01816, KPNB1-DT, ASTILCS, ADRA1A, ENSG00000214900, ENSG00000225398, TMEM191C, EYA2, ATP6V0D1, BTBD7, KAZALD1-DT, TMEM60, UBR2, CMBL, SNHG8,
DIP2A, FGD4, USP16, ENSG00000233547, ZNF695, PDZK1IP1, CCDC62, PIMREG, KPTN, AC002465.1, SCOC, AC034102.3, TNRC6C-AS1, SMG5, RNASEH2C, CLDN12, CHODL, MAN1B1, RNU1-6P, SERGEF, WDR35-DT, WDR70, ENSG00000261717, EOLA2, NCOA2,
YPEL4, YIPF5, IFT70A, SPAG16, ENSG00000186854, ASAP3, FBXL19-AS1, SLFN12, ABRACL, NFATC3, AL731577.2, AC005537.1, DRAP1, PRRT4, BAG3, TP53I3, TMEM39B, PPP1R10, AGFG1, ENSG00000267173, ZNF704, LRRC8B, ANKS4B, LOC102723324, HECW2,
ENSG00000159216, SMC5, ENSG00000250522, HLA-F-AS1, ZNF429, TRIM38, EMSY-DT, SEC16A, LINC02487, CLPB, AC012615.1, SPC24, KCNIP2, CNOT9, REN, UBE2J2, LINC03064, WDR26, OSMR, ANKRD1, ENSG00000242136, DDX1, RNF227, ZNF284, DMRT2,
DPH1, TRNP1, CUEDC2, FBXO5, NELL1, SYNJ1, FLVCR1, TUBB4B, CCDC174, CTB-30L5.1, GNAT2, LDLRAP1, WASF3, ENSG00000261067, HOXD11, CASP9, USP28, H3-3A, AL139022.2, FARS2-AS1, RGMB-AS1, ENSG00000272145, LINC02615, TTC38, POLD4,
DSTYK, LINC01567, AC137579.1, MBTPS2, CHRNB1, RNA5SP21, MNT, ENSG00000231294, HACE1, ENSG00000223478, SGPP2, MYOM2, MEIS3, PCYT1A, ARMCX5, MAMSTR, VPS35, ONECUT1, AHCYL2, TK1, FAM3C, SEMA6D, MICOS13, LRRC42, TNFRSF12A,
RPS25, LINC02112, ZNF248, TPM4, ENSG00000265342, C20orf144, CEMIP2, STOX2, RDH5, AC012615.4, CCDC167, HYAL2, RNU12, FPGT-TNNI3K, ENSG00000213204, SYNDIG1, GALK1, IFITM2, MARCHF6-DT, MRPL13, SPECC1-DT, FRMD6-AS1, NELFA, COL13A1, LOC105374042,
CFL1P1, AC015849.2, PDE1A, ASH1L, GPN1, RNU6-1327P, FAM162A, PSMB5, GFRA2, C21orf58, AC118755.2, KCNH2, TAF1D, KRTCAP2, GAPDH, PPP2R3B, TEF, ZFHX4, DAD1, NOTCH3, HOOK2, HNRNPK, HSPB9, ACSL3, GAPLINC,
PARP4, ENSG00000259467, GBA1LP, NAB2, SCAMP1-AS1, ISG15, ZNF169, ENSG00000263884, GLB1L, ATP6V0A2, FTCDNL1, WASL, CMPK1, HKDC1, PIAS1, ARL6IP6, ADNP, PAFAH1B3, ETV4, STK16, NUMA1, DDAH1, RNA5SP304, AC008655.2, ENSG00000260282,
VMA21, ENSG00000230718, MRPL24, RBM28, GRK2, CD2BP2, YBX3, SEC22A, SSBP1, PIGO, ASCC1, TOMM70, LUC7L3, RFK, ENSG00000260341, ZSCAN18, FAN1, LNCMB1, ATG12, MIR148A, APOD, ARHGAP28, ERCC2, INAFM2, HTD2,
DCUN1D3, CCDC82, WDR3, HDGF, MIR5189, MYORG, NRSN2, RPS3A, RFX2, RPL10A, HIST1H3B, ENSG00000203441, LINC00494, ENSG00000238221, ALPK2, UQCRC1, ZDHHC4, SMG7-AS1, ODC1, PKMYT1, TSHZ1, RBM39, POMK, TRAM1, KIF3B,
MIR30A, ADAMTS17, RPS28, SAR1A, TCTN3, FZD9, MRPL9, ERF, FOXP1, AP3M1, VTA1, ZNF565, RPS5, CITED2, FAM87B, ENSG00000272677, PFN1, TSEN54, AMOTL1, DERA, GLRA2, SNORA50C, KCNIP1, ENSG00000254854, KLB,
FAABTP, TYW3, ENSG00000259347, ACTB, APBB3, LHB, HSPA6, METAP1, ACVR2B, ENSG00000277994, ZNF512, SHMT2, TMEM184A, AC095057.2, RMDN3, RBM47, NUP214, MIGA2, AC067930.1, GOLPH3L, DOK4, ENSG00000188002, REV3L, SPRING1, PREB,
ZNF395, KIRREL3-AS3, MKNK2, DLK2, SNORD27, PITX2, FAHD2A, TSC22D2, SEMA3A, WDR18, SKP2, RNF7, ITGA3, SETBP1, LACTB, COX5B, RNF168, MEMO1, AHNAK2, MIR4279, TMEM37, RAB3D, ANKRD10, RPS6KA1, ATP13A2,
RHOF, NEMP1, ARFIP1, SPATA4, SMNDC1, BRAT1, ELK1, C17orf75, LOC124901355, PAPSS1, B4GALNT3, SELENOF, ABI2, PHB1, PRPF19, ENSG00000261220, PPP2R1B, AP001062.2, ESRRG, CSRP1, TOR1B, CGB5, AL512791.1, ABCC3, STARD9,
GPR173, DNM1, LINC01270, PDLIM3, RBM5, MAPK8IP1, ENSG00000250677, MMUT, ZSWIM6, ZNF839, LOC124904542, AC004263.1, AC009961.1, FSIP1, MOB4, RINL, GHITM, MACIR, SAMD7, PMS2P4, CCNB2, TSPAN3, FSTL4, MEGF6, KCTD21-AS1,
GINS3, LCOR, RAB1B, SMARCD1, EPB41L2, ZSCAN23, NTNG2, AL161756.1, TNFRSF10D, ENSG00000197182, ENSG00000233396, SELENOI, STX2, SGMS2, ATP5MF-PTCD1, FHIP1A-DT, GLG1, SOCS2-AS1, AC010327.5, PLCG1, ATP5MC2, SLC12A9, VDAC2, RNF216P1, AC098934.4,
TENM4, CCDC22, GDF5, LMNTD1, TUG1, HSPE1-MOB4, KCNJ11, CDK5, PRSS16, EI24, ASPSCR1, PREPL, RAD51D, FAF2, PLCXD3, CNIH2, ARPC5L, ANKRD16, PALS1, NMB, RFXANK, INTS10, HMGN1, AL355001.2, IMP3,
ENSG00000257355, ZNF365, SCARB2, VWA8-AS1, ENSG00000203321, BICRAL, ATE1, ENSG00000233639, RAPGEFL1, FBXO34-AS1, ZNF443, BRD4, RAET1K, ZC3H13, ENSG00000273106, MIR153-1, AHDC1, MED16, ENSG00000236269, GEN1, SHC4, GRM6, RBBP8, USPL1, FBXL8,
DEGS1, MAP3K2-DT, SLC35F5, TRAPPC6B, MT-ND1, MAP3K12, ADCY3, EVA1B, AC022098.4, SRP68, ENSG00000176912, TCF4, NAPRT, AC026726.1, LOC105369147, NDUFB6, MTBP, TMEM138, UEVLD, ZNF616, AGGF1, RNF19A, CALD1, AC022146.2, ENSG00000273596,
RNU5A-1, DENND1C, MIR638, NAPG, TARDBP, PRXL2C, TRIP4, UGT8, KIRREL3, LRRC23, CEP85L, IL1R2, BIN3, ENSG00000283549, SLC10A7, AL162231.2, TPD52L1, TMEM18-DT, RSPRY1, WARS1, ENSG00000232725, TRADD, IFT81, LYRM9, HECA,
PARP2, LTF, CUL2, ENSG00000233937, OTUB1, AL020997.2, MPLKIP, COX19, TBC1D25, SPAST, ENSG00000280311, ENSG00000255093, SNX1, TUT1, HSD17B12, NFKBIL1, ENSG00000245750, ENSG00000197943, HUWE1, CLHC1, GNE, ARHGAP24, CSNK1G1, GULP1, ZCWPW1,
EIF3D, LRRC46, CCDC124, GJA1, ANKRD42, ENSG00000231881, AL691482.3, POLG, ATG4A, MX1, MIR4521, COXFA4L2, ENSG00000225675, AC008738.1, FOXN3-AS1, SSR2, ENSG00000257129, UNC5C, BRIP1, MTCO3P12, AC245884.10, ENSG00000229186, ZMYM1, PDZD7, PLTP,
DDIT4-AS1, N4BP2, MLLT1, AGL, SIPA1L3, USP36, GTF2IP4, CRK, ANAPC16, BBC3, PELP1, ZMYND10, HOMER2, LOC124904154, DIAPH1-AS1, EPHX2, B3GALT9, ENSG00000224418, ARIH2OS, C2CD2L, ASAP2, NT5C3A, TMC6, FAM20A, POLR3G,
ADAM11, LOC105372295, SEMA3F, KBTBD4, CNTRL, SNAPC2, CDCP2, ENSG00000225760, ACSS2, ARHGEF2-AS2, ARHGAP11A, HIBCH, EFCAB5, KLK4, ALG1, ITGAV, PBX1-AS1, ENSG00000267314, ENSG00000203706, GGCT, AL645941.1, MTND1P15, ATP7A, MALSU1, RNVU1-6,
CCND2-AS1, ENSG00000100101, ADPGK, RND1, SCIRT, SLC38A11, OLFML3, WDR1, MIR4674, EID1, APBA3, NDUFAF6, CFAP184, FLRT2-AS1, IGFL4, BZW2, ENSG00000272657, MTHFD1L, CLK4, RPS14, ZNF528, NUDT21, KLHL12, EIF3H, UBE2S,
LOC105372725, ASB16-AS1, LGMN, WDR89, ZMYM4, POLR2LP1, ARC, ENSG00000279884, SLC36A1, AL512380.2, PADI1, ENSG00000270761, ZWILCH, PDLIM2, LINC01558, SMYD5, ADD3-AS1, DYNC1LI2-DT, LRP3, SPTBN4, USP39, TSHZ2, IGLV6-57, DDX39B, ZBTB26,
AL008718.2, PRICKLE1, STK32C, MYH10, SEM1, PNO1, KBTBD6-DT, HAPSTR2, BARHL1, AL139099.4, NFE2L2, TOX3, CALCR, NUP93, AC004839.2, ZFAND2A, PTPRD, ZC3H11A, THBS3-AS1, SEC24C, FRY, RIBC2, LINC02747, ENSG00000272772, ENSG00000223774,
ENSG00000250362, PAPLN, HS2ST1, ZNF181, CCNY, LINC02236, FOSL2, SLC35B1, ENSG00000235910, DPP10, SERPINB6, ENSG00000181135, BTBD2, TSR1, CCDC77, PDCD11, ADGRB1, MAD1L1, CYP46A1, AKT3, SLC9A1, MARCHF3, MATN1, MYEOV, POLR2E,
LRRC8C, PIGM, PSMD10, CCL27, PTGR3, RXYLT1, OARD1, MBTPS1, ENSG00000255508, SNHG25, ENSG00000151067, AC005972.1, TERF1, SRGAP3, EGR2, CENPBD1P, HINT3, NDUFA9, BTN3A1, BBIP1, SPCS3-AS1, ENSG00000280331, CDC42, ZNF441, TIMP1,
ALKBH1, BUD31, ENSG00000257155, ENSG00000234233, DUT, ATP6V0A1, RPL29P34, ENSG00000261487, YJU2, TNS4, VAT1, FAM43A, SPINK2, POLR1HASP, ZNF407-AS1, ENSG00000250061, LRIG3-DT, ANP32E, ARL6, SIGIRR, H4C8, TADA2B, ENSG00000237073, KLHDC8B, C1D,
TRNAU1AP, ENSG00000267179, GTF2IRD1P1, UCHL3, ADCY6, SRP72, PALLD, NDUFA2, LOC100505942, RRM2B, CDYL, KLKP1, DNMT1, ENSG00000274798, NEK1, KCNIP3, DCDC1, RFX7, MTMR11, LBX1-AS1, JMJD1C, CFLAR, ROCK1P1, TSTD3, RFT1,
SNORD60, CDCA7, CCT4, BMP4, ENSG00000250299, BSG, BRINP3-DT, TXN2, TRBV30, UBE2M, DGUOK, ITGA9-AS1, MAGI2-AS3, SPATA6L, ZNF768, AL023806.1, PDP1, ENSG00000279635, ST6GALNAC6, TNFRSF21, RPS15A, SCG5, ITGB8, RPL13A, CARHSP1-DT,
PGPEP1, LMNB1-DT, GMEB2, FOXF2, GAS1, ZCRB1, TENT5C-DT, CSAD, TUFM, AC091271.1, KLHL18, SCAND3-AS1, ESRP1, DENND6B, LINC03146, SGO1, PEX5, POLR1E, H2AC8, EPHA5, CNIH4, CDADC1, NKILA, ZNF195, DNPEP-AS1,
TMC4, AC090844.2, DBNDD1, CARD8, NFIA, RN7SL329P, CX3CL1, RPS5P5, SCAMP3, INPPL1, UQCRC2, C1QTNF12, EDEM1, ZNF436-AS1, CCNG2, ENSG00000267395, STX18, LCA5L, LRRTM2, PSMF1, TMEM65, STX8, ENSG00000256164, PLEKHO1, TMEM265,
WWTR1, CPNE4, KDM4A, NUP85, ENSG00000249572, TTC23L-AS1, ABCA11P, MRPS24, TLE1, FAM169BP, RACGAP1, ENSG00000244036, SMC1B, NRGN, RARA, UBN1, UMAD1, CCDC69, LARP1B, WFDC3, TUBB2B, STARD7, LINC02458, DQX1, CRLF1,
NFKB1, C1QL1, POLR3B, MINDY2-DT, ATP8B2, RNVU1-2, LOC100419928, SCAMP5, TNPO3, CALML4, AL359258.2, ENSG00000282836, LSM10, ABCF1, PABPC1L, BOD1, PGAP1, AC022509.4, LINC00467, PRPSAP2, TMEM11, MTMR7, SOX8, TEP1, ASH2L,
ALDH1L1, LAMP2, GPAM, HSPG2, ATP1B3, HPSE, FERMT1, POLR2L, BDH2, CLDN16, ENSA, ENSG00000230530, GLYATL1, SYT5, ATN1, VCL, GNAO1, VASP, DCK, URGCP, RAB11B-AS1, FMN1, SLC37A2, CCDC117, GRIN2C,
ARFGAP2, AKAP17A, HSD17B11, ARK2N, ENSG00000279174, ABCA2, MICU2, KRT19, CENATAC, YWHAB, ARHGAP5, PPM1D, ENSG00000204422, ABHD10, TMEM198B, CDC37L1, MAGIX, ENSG00000249743, ERN1, TCP11L1, STIMATE-MUSTN1, IFFO2, ENSG00000238287, ENSG00000281126, ENSG00000258311,
AP005137.2, AL139142.1, PIGB, TMEM121, TRMT2A, SDK2, ENSG00000259132, NADSYN1, CTNNB1, POMGNT1, KMT2D, SLC41A2, TIPRL, ZBTB35, ST20, ATOX1, SNORD15A, CACNB1, ENSG00000267121, AL009181.1, ENSG00000279799, HNRNPF, DDX46, ZNF575, MED14,
MNAT1, C5AR2, ENSG00000255330, WDR27, IK, SLC60A2, STAU1, PVR, PAX8-AS1, ABCF3, CD59, FLVCR1-DT, ENSG00000229989, RNU7-95P, ZDHHC16, ZNF503-AS2, EMC9, NUP188, IFT74, RASGEF1C, ZMYM3, ENSG00000251569, CNP, FRG1HP, ENSG00000277524,
FBL, SCRN2, CHD1, ENSG00000267148, ENSG00000274836, ANKEF1, MIR6853, AC024909.1, OSBPL5, ATP6V1D, CDC42EP5, CDS2, AFF1, AKR1A1, PMM1, SP2, HMGCS1, PDE7B, IL12RB2, LINC02893, NAMPT, PLSCR1, MIR5589, TTYH2, NMRK1,
AC015802.4, NECAB2, FBXL20, RNA5SP146, NR2F1, PHLDA2, SLC2A1, ARV1, ERMARD, POLR3E, ATP5PF, C1orf174, SMPD4BP, NLRX1, CIAPIN1, CCDC88A, ATP6AP2, PTPRF, ENSG00000250644, ZNF566-AS1, HOXB9, SOX9, GVQW3, PKD1P6, ARAP1,
FBXW8, SCUBE2, RN7SL3, EIF4G1, PEX11A, ENSG00000279942, LETM1, JPT2, B4GALT1-AS1, UGDH-AS1, ISCA1, DNAJB14, MAPK7, PSMB1, G6PD, STMN4, MTF2, RNU2-37P, LSM7, AC010980.1, ENSG00000235586, TAF1A, EXOSC9, UBL7-DT, DPP10-AS1,
RTEL1, SMIM7, PITX3, PXMP2, ZNF888, SLC6A9, ENSG00000261549, ENSG00000239523, SLC38A10, ENSG00000182257, ENSG00000232412, INTS12, PPP1R15A, NPAS1, AP3S1, GGA3, SIPA1L1, CLCN2, ENSG00000239899, APOM, DNAH6, RPP21, ENSG00000231079, C19orf12, CEACAM21,
STMP1, ZDHHC18, PI4KB, NSMCE2, AC022034.4, GJA5, MIR1289-1, AC079305.3, PIGBOS1, NPHP4, ENSG00000279602, MICB, ORC6, PLEKHA1, CD276, MT1X, DHX40, AC073046.1, MCFD2, TXNDC12, OTUD1, CXCL16, MGRN1, MCM3AP, CCNO,
ZNF780A, YJU2B, MLST8, LINC01518, C1RL-AS1, ZNF48, NCOA7, PIF1, ATP10B, DRC8, RPAP3, ADISSP, ENSG00000230091, ZNF530, MAGI1, RGS14, PHF13, CILK1, ST13, CHILL1, HARS2, CETN3-AS1, ZNF440, IGFL1, FAM174C,
DIP2B, FGF11, ENSG00000260899, BLOC1S1, YIF1B, ENSG00000228323, PARS2, ADGRA3, ERG, ESCO1, BSCL2, NOG, AP001107.5, CREM, ACSS1, ZNF547, LINC01278, RNF138, CSRNP2, SREK1, SOX21-AS1, GSDMD, RINT1, PEMT, SOX12,
ALKBH2, ENSG00000144785, ENSG00000255568, INO80D, ARHGAP19, FOXD3-AS1, DNAJA2-DT, TSLIG1, SHISA7, HS1BP3, RLIG1, TMEM256, YWHAH, SPSB1, ENSG00000213228, UBE2B, ENSG00000283635, F7, DHX30, RALGPS1, OXNAD1, UMPS, BFSP2, PTCD2, WDR38,
PPP1R3E, TCEA1, DCAF10, LOC105374796, CLBA1, DPH5, FPGS, SAMD14, THUMPD2, ENSG00000158169, ATG4C, HOMER1, MTX1, ENSG00000278039, NRDC, ATPAF2, PARD3, POLR1G, ENSG00000230124, TXNL1, KAT14, PPP4C, AL121901.1, RAB7B, H2AX,
ARRDC3-AS1, SORBS1, ENSG00000271784, RNFT1-DT, CDH1, KCTD13, TRIM16, INO80E, TOMM34, CDK9, ENSG00000275406, HOTAIR, AC009065.7, GDNF, PRKCE, MIR4632, CCDC150, PTGER2, KCTD20, ENSG00000232202, TRAV39, STAU2, P4HA1, MMADHC, IBA57,
IDH3A, ACOX3, TUBG2, ZEB1, AGAP1-IT1, RNA5SP200, ZMYND11, ELSPBP1, MICU1, ENSG00000264070, AL627171.1, LEMD2, SLC38A4-AS1, PCCA, ENSG00000273184, TMEM9B, SFXN5, TUBA1B, TMEM191A, ARID4A, ENSG00000249981, ARID1A, ANXA3, HPF1, ENSG00000230295,
UNC5A, CCDC138, HLA-DQB1, HDHD5, LRAT, GFOD1, ENSG00000230558, ACOT12, MTRES1, XRCC2, MOCS2, IER5, ENSG00000233246, EP400, C3orf49, RTBDN, H2BC18, MED23, TRPC4AP, TMX3, ENSG00000235408, RNF113A, NAA15, EMC6, AC009061.1,
ELOB, COL9A3, AL121768.1, LINC01159, ODAD1, PIKFYVE, PKD2L2, OLMALINC, SLC39A8, ENSG00000279227, DBNL, TENT5A, AC068790.6, LPL, YIPF3, MAP3K20, ACAD9, ENSG00000227790, CBX8, AF001548.2, WIZ, TMCO1, EED, SYTL2, ARL15,
ROSSALIND, ENSG00000251161, RAB23, ENSG00000280222, CYP4V2, LINC02366, SLU7, ACVR2A, FBXO36, ECPAS, ENSG00000267751, MIR4432HG, APPBP2, MLPH, PLK3, HOXB6, ACER2, AC027277.2, LZTS3, CIAO3, PLEKHG6, NAA16, STMN1, ENSG00000266202, SFXN1,
LDLRAD3, RNU6-1084P, SLC39A7, DAO, UBQLN1, RPL28, LYSET, DOHH, DNAJA3, ARHGEF4, PHLDB1, PTCD1, APEX1, NAPSA, CSK, HMGXB3, SCN7A, AC022007.1, DIO1, LINC02289, SP8, HOXA4, ENSG00000274322, U2SURP, MON1B,
ENSG00000255267, ENSG00000256028, TNFRSF10A-DT, ZSCAN2, TRMO, TRIB3, EPCIP-AS1, TPSG1, TSNAX, RBMS1, GLI1, LANCL2, TMED2, COX7B, KLHL7, PSD, MIR1538, FBXO3, ENSG00000225046, AC112220.2, P4HTM, ENSG00000249112, SLCO4A1, TMEM126A, TMOD2,
ENSG00000253893, PPM1B, BLTP3A, BBOF1, ZNF83, CDH13-AS2, SMC1A, VPS28, LMF1, ZNF710, FAM120B, ZNF10, ENSG00000279491, PLA2G12A, DPY30, NDUFA7, THUMPD3-AS1, MIIP, DENND6A-DT, EIF3L, EXOC1, AL136131.2, ENSG00000258402, SERPINE1, TCF7L2,
EVL, BMAL2, OGT, CD2AP, TRMT61B, ELF2, JPT1, LINC02288, ETS1, RNF123, MIR3928, ENSG00000278893, SLMAP, LOC124902108, TGFB1, TCF7L1, SETDB1, MRPS35, TIA1, PAX6, DBN1, ACTR2, ZFYVE26, KAT2A, ESR2,
ENSG00000224063, ZFYVE21, ENSG00000237298, IQGAP1, IKZF5, CARNMT1, DNM2, WDR31, FBXO24, CD99P1, CREG1, SMU1, TOMM5, NOS2P4, SKAP2, ZIC2, STK24, LINC01993, GOLGA1, ARF3, ATF3, RMP24P1, ENSG00000272502, CDC42BPG, B4GALNT1,
NDUFB9, SLC25A10, RPTOR, AL592071.1, CCNC, RPL22, NUP98, FAM47E, MRPL46, ENSG00000267740, AC012065.1, CAPRIN1, TTC32, CACNA1G, CDC16, NGRN, ENSG00000246851, RP9, FBXW7, LOC101929494, RAB37, INIP, LEO1, ENSG00000230641, ENSG00000231170,
ENSG00000261553, MRPL16, LMBR1L, NCOR2, RAPGEF6, FBH1, BPIFC, PDSS2, NUP153, RASSF4, SPAG8, DYRK4, SNRPD2, ARMC2, COPZ2, CANX, NFIX, FZD6, PDCL3P6, ENSG00000232098, FOXJ1, CTSH, GOT1, SBK1, ZNF879,
SIRAL2, ZFP62, TBXA2R, ENSG00000226419, PARL, BMERB1, DUS2, SLC66A2, CIPC, ZCCHC9, UBE2F-SCLY, ENSG00000283023, NANS, ERAL1, BCAS2, ATL2, CREBRF, SMG1P3, BORCS5, CHST2, RNU6ATAC11P, BCL3, LCTL, MTARC2, PDCD2,
MRPL55, CHMP5, KRT8, SLC39A11, ZNF664, PRPF31, SEMA4B, CDC42SE1, LOC101929657, FRS2, PRKAR1A, NFAT5, EMSY, AC005256.1, ZNF213-AS1, ZNF286A, ZFP69B, RAB34, ZNF585A, ENSG00000249934, PLEKHA3, SURF4, SPRED2, HMOX1, IL6R,
NUP54, INTS15, SMARCC2, LNX2, HOXB-AS3, ATP13A1, TNNC2, NTF3, MIF4GD-DT, SPRY1, CENPS-CORT, AC092265.1, ZNF785, PATL2, ENSG00000181222, SEMA6B, ZC3H12A, TTF2, DTWD1, ICE1, DDC-AS1, TOMM40, INHBE, MIR199A2, PALM,
CLASP1, KIF22, SSTR5, TLDC2, THAP4, ENSG00000271991, KRT5, FHIP1A, LOC107984643, COPS7B, CMC1, ENSG00000230201, HDAC11, PPP4R3B-DT, VARS2, MIF4GD, TRAF6, RPS15AP30, PIGW, MATR3, CCDC50, RANBP17, SNRPA1-DT, IL5RA, SACM1L,
JAKMIP2, PLAC8, PRKAR2B, ENSG00000230398, GLUD1P3, ITSN1, SPIN3, NEUROD2, CYTH1, SIGMAR1, LIN54, CERCAM, TRIM52, ENSG00000275198, HSP90AB1, ZNF674, EXOSC7, RRM2, SMAP2, Vault-3, ATOH8, AC009133.2, AC007663.3, CIMAP1C, ENSG00000236514,
ENSG00000269476, INTS6, ENSG00000264772, PRR12, TNFSF13, HSPA4, AAGAB, MCTP2, CACTIN, DCAF13, GMNN, ENSG00000273062, AL137009.1, ENSG00000228917, SFXN2, TMSB10, ENSG00000261439, CPS1, RPS4X, ENSG00000224680, HECW1, SYNC, AC051619.8, SUV39H1, DMRTA2,
ZNF774, CASP7, ENSG00000231991, PPT2-EGFL8, NFX1, SRD5A3, AKAP8L, ZNF576, CSMD2, ENSG00000254732, TMBIM4, NUP43, CDK6, ENSG00000263963, PCSK7, SEC62, PCGF1, CENPW, MTNAP1, AC008875.1, PPP1R37, LINC02044, WIPI2, SNORA80D, ENSG00000235042,
KRT36, CELF2-AS2, ZCWPW2, MYL11, TBC1D10B, USP38, MPG, SHROOM1, ZNF2, ELOVL7, LIN7C, ENSG00000281010, PRRG4, SYT2, MATCAP1, KPNA6, MIR3613, H2AC17, TGFA, ENSG00000260219, USF3, SMAD2, ZMYND12, POM121, AC245052.7,
GCDH, GALNT8, REEP3, LOC105371062, PPP1R1B, ATP5F1E, GLCCI1, U47924.1, ARSK, LOC100422549, AL162171.1, GJA3, ENSG00000247199, RRP7BP, CACNB3, SV2C, RC3H1, ENSG00000268790, TRAF2, KRAS, SNRNP200, AC018553.2, ENSG00000227702, TACC3, CLUH,
ELP2, PRDX2, RND2, L3MBTL2, PCDHB2, KCNQ2, RIN3, ZNF622, EEPD1, LTBP2, LOC105372969, AC069148.1, BCL2L13, MOGS, CDON, SF3A3, RIBC1, BAHCC1, NDRG3, AC074194.1, VWDE, LOC124904634, ZNF521, CTSB, MTHFD2L,
AC084082.1, BBS9, TGM2, ZNF891, LIN28A, RSPO1, NRG1-IT1, CACUL1, DPCD, TIGD6, CRYGEP, NOP2, HOXB5, LOX, HOXC10, PHAF1, PPP1R13B, SHMT1, ENSG00000260233, RN7SL1, AL451042.1, UPF1, SH3D19, HSD3B7, H2BC8,
PIANP, NUCKS1, TENT5C, SLC14A2, COPA, BX323046.1, LLGL2, CNEP1R1, MAPK1, CDCA4, ANKLE2, FAAH, THAP12, CCNO-DT, TMCC1, EIF4E, GXYLT1, GTF2A1-AS1, PHETA1, SEC61G-DT, PRORP, CHRNA7, RAB35-AS1, TBC1D8B, SLC46A1,
SMARCAD1-DT, ZMAT1, TFEB, CTSD, ABLIM2, TMEM40, EIF4A1, TMEM74B, CEP135, ARHGAP4, ENSG00000280607, MIR3939, TWF2, DUS3L, NEPRO-AS1, IGFBP7, NTN1, ARRDC2, RGL2, GATA3, HMBOX1, ALDH9A1, MIR766, SERINC5, DNAJC6,
FRAS1, NTMT1, DNAJC1, PRPF8, TTC31, EPG5, TSPAN14, TMEM105, ALKBH5, COA1, ZNF860, AACS, FAM117A, YWHAG, UBE2N, ENSG00000249967, INAFM1, TMED9, PCDHB14, MME, AC011481.1, MACROD2, SCP2, AFG3L2, ZDHHC6,
PIGP, ACAP1, TRIM69, TFDP2, FASTKD5, COPS6, AP006623.1, MRPL49, MNMIP1, ENSG00000249996, GLRX3, CIDECP1, CHAD, NRIP1, MTFMT, SH3GL3, ENSG00000246250, FCF1, RNMT, TMEM106B, ENSG00000227799, TRERF1, PLD4, WDR36, MARK1,
TGIF1, RWDD3-DT, S100PBP, AKR1B10, ZGPAT, AC090023.2, AC073263.2, ENSG00000273297, ZCCHC24, TMEM144, RRN3, SEL1L2, RLF, MCM8, TPP1, BOC, UBA1, CCNT1, ZNHIT6, GCHFR, ENSG00000250629, HNRNPH3, TLL2, LENG1, AC244250.1,
KIF13B, ZNF431, HAUS5-DT, UBA52, NTAQ1, TMEM25, ENSG00000267334, DIRAS2, CFAP20DC, AC022613.2, EPHB4, RAD51AP1, ENSG00000277718, C2CD3, MYDGF, NDST1, ENSG00000254286, NEK11, GANC, LOC124900291, TPR, ZNF92, POC1B-GALNT4, ING1, TRMT44,
RHOQ, EEF1AKMT2, CALCOCO1, DNAJC14, LGI1, MIR550A3, RAB29, MRPS28, SKIL, AL356289.1, DPM2, PUF60, COPB2, LOC124907890, C6orf136, POM121C, C6orf89, LOC105369167, QSOX1, MATN4, ERI1, GTF2H5, AAK1, GHRH, CGREF1,
RPS27A, AC108488.2, OR7E14P, H2BC7, TP53I11, ENSG00000248101, BEX3, AMBRA1, TMEM132A, H2BC26, DUSP18, IGHV3-73, ALOX12B, ZFHX4-AS1, Z99572.1, CSMD3, ENSG00000238266, GLRA1, LINC01359, INHBA, SCARF1, PRDM15, WASHC5, GSK3B, TPRN,
DNAJC24, MID1IP1, BMPER, ENSG00000219329, KPNA2, PUS10, MIR6821, CFAP263, CSDE1, MID1, NOL4L, KCNH7, BCL2L2-PABPN1, RBM18, DACT3, ENSG00000233203, IFTAP, CYB5D1, AC079447.1, HSD17B6, WHR1, PIGG, VPS13C, MIR4453HG, TNKS2,
PTPN2, ENSG00000224157, DPM3, DCAF12, SOX2-OT, RAPGEF4, DPP8, MXRA7, CDIP1, LINC01623, SPNS2, TRIM11-AS1, WDR90, CDH11, PTCH1, PELI2, ZNF570, ENSG00000272525, ENSG00000264538, RC3H2, ZNF142, CMAS, SPAG1, FAM168A, MLH1,
IL15RA, NBEAL1, POLE4, ZFP36L1, ARHGAP45, KBTBD6, PTPRH, FBLIM1, KCNN4, OXTR, FANCG, DUSP5, DYNC1LI2, ZNF133, WASHC2FP, ZNF184, EIF3B, PRADC1, EIF4EBP2, CSTBP1, TNKS2-DT, MICAL2, PWWP3A, EIF2D, MRPS11,
TSC22D4, ENSG00000259164, TMEM135, NLRP1, C12orf43, HDAC5, LHX1, DRD2, ITPR1-DT, CC2D2B, LUCAT1, ARHGEF40, AL645608.2, MTO1, PABPC1, GAR1, CLPP, BOLA1, DNAJC18, ZNF354C, HSD11B1L, PRIM2, TLN1, ADAMTS19, RNU2-63P,
ENSG00000281348, ENSG00000152926, MCOLN3, AC104534.1, AL050327.1, TMEM266, SLC35D1, ENSG00000223401, OBSCN-AS1, EIF2B3, VTRNA2-1, FNIP1, EXOSC5, FGF22, DNAAF4, LRRC52, YAE1, ANKIB1, MET, LINC02453, ENSG00000254929, CST6, ARHGEF7-AS2, ETNPPL, GTF2F2,
UQCC4, LINC01140, DIS3L, B3GALNT2, SLC11A1, ENSG00000227959, ERV3-1, ERG28, ZFAND5, KCNQ1OT1, TICAM1, CPSF4, HOXA1, ENSG00000268744, ENSG00000280046, CDK19, FAM9B, DDX47, OAZ3, DBT, CIZ1, BCOR, TEAD4, ENSG00000236200, DOCK7-DT,
CFAP298-TCP10L, ABCF2, LEF1-AS1, BUD23, CS, HNRNPM, SETX, CYLD-AS1, KANSL2, DNTTIP2, ALDH7A1, CFAP206, PLPPR5, FRAT1, POP1, CEPT1, ENSG00000278982, NR4A2, DEDD2, ABI1, AL139099.1, MRPS21, PARP1, MDH2, DMXL1,
RN7SL525P, ENSG00000257488, CEP128, ENSG00000273537, STUB1, POLR2J4, S100A9, ENSG00000259498, RAB11FIP2, HMGN5, ZNF714, VAV1, ALDH6A1, HROB, AURKAIP1, PHTF2, CKAP2, CTPS1, ENSG00000266969, HIPK3, TNFAIP8, LINC01730, ENSG00000250349, BICD1, PRR14

Factor: ZBTB17 (zinc finger and BTB domain containing 17)
